regulation of establishment of endothelial barrier (GO:1903140)
Homo sapiens, miEAA, GO Annotations indirect mature

microRNAs (215):
hsa-let-7a-5p, hsa-let-7b-5p, hsa-let-7c-5p, hsa-let-7d-5p, hsa-let-7e-5p, hsa-let-7f-5p, hsa-let-7g-5p, hsa-let-7i-5p, hsa-miR-106a-5p, hsa-miR-10a-5p, hsa-miR-1178-3p, hsa-miR-1179, hsa-miR-1207-5p, hsa-miR-124-3p, hsa-miR-125b-5p, hsa-miR-126-3p, hsa-miR-1271-3p, hsa-miR-1271-5p, hsa-miR-1277-5p, hsa-miR-129-5p, hsa-miR-130a-3p, hsa-miR-130b-5p, hsa-miR-1321, hsa-miR-135a-5p, hsa-miR-138-5p,
hsa-miR-139-5p, hsa-miR-140-5p, hsa-miR-142-3p, hsa-miR-143-3p, hsa-miR-144-5p, hsa-miR-145-5p, hsa-miR-1468-3p, hsa-miR-146a-5p, hsa-miR-148a-3p, hsa-miR-148b-3p, hsa-miR-151a-3p, hsa-miR-15a-5p, hsa-miR-15b-5p, hsa-miR-16-5p, hsa-miR-17-5p, hsa-miR-182-5p, hsa-miR-187-3p, hsa-miR-1909-3p, hsa-miR-190a-3p, hsa-miR-192-5p, hsa-miR-195-5p, hsa-miR-196a-5p, hsa-miR-199a-5p, hsa-miR-19a-3p, hsa-miR-200b-3p,
hsa-miR-200c-3p, hsa-miR-203a-3p, hsa-miR-203b-5p, hsa-miR-204-5p, hsa-miR-21-5p, hsa-miR-215-5p, hsa-miR-218-5p, hsa-miR-222-3p, hsa-miR-24-3p, hsa-miR-25-3p, hsa-miR-300, hsa-miR-30a-5p, hsa-miR-30b-5p, hsa-miR-30c-5p, hsa-miR-30d-5p, hsa-miR-30e-5p, hsa-miR-3127-3p, hsa-miR-32-5p, hsa-miR-320a-3p, hsa-miR-320b, hsa-miR-329-3p, hsa-miR-335-5p, hsa-miR-340-5p, hsa-miR-34a-5p, hsa-miR-3616-3p,
hsa-miR-362-3p, hsa-miR-363-3p, hsa-miR-3662, hsa-miR-367-3p, hsa-miR-3688-3p, hsa-miR-379-3p, hsa-miR-380-3p, hsa-miR-3941, hsa-miR-411-3p, hsa-miR-4270, hsa-miR-4441, hsa-miR-4452, hsa-miR-4455, hsa-miR-4458, hsa-miR-4460, hsa-miR-448, hsa-miR-4495, hsa-miR-4500, hsa-miR-451a, hsa-miR-452-5p, hsa-miR-4539, hsa-miR-4639-5p, hsa-miR-4645-3p, hsa-miR-466, hsa-miR-4662a-5p,
hsa-miR-4668-3p, hsa-miR-4672, hsa-miR-4680-5p, hsa-miR-4700-3p, hsa-miR-4736, hsa-miR-4739, hsa-miR-4744, hsa-miR-4753-5p, hsa-miR-4756-5p, hsa-miR-4761-3p, hsa-miR-4763-3p, hsa-miR-4768-5p, hsa-miR-4777-5p, hsa-miR-4789-5p, hsa-miR-497-5p, hsa-miR-5007-3p, hsa-miR-5011-5p, hsa-miR-503-5p, hsa-miR-506-3p, hsa-miR-5093, hsa-miR-511-3p, hsa-miR-515-5p, hsa-miR-518d-5p, hsa-miR-518e-5p, hsa-miR-518f-5p,
hsa-miR-519a-5p, hsa-miR-519b-5p, hsa-miR-519c-5p, hsa-miR-519d-5p, hsa-miR-519e-5p, hsa-miR-520c-5p, hsa-miR-522-5p, hsa-miR-523-5p, hsa-miR-526a-5p, hsa-miR-548a-5p, hsa-miR-548ab, hsa-miR-548ad-5p, hsa-miR-548ae-5p, hsa-miR-548aj-5p, hsa-miR-548ak, hsa-miR-548am-5p, hsa-miR-548ap-5p, hsa-miR-548aq-5p, hsa-miR-548ar-5p, hsa-miR-548as-5p, hsa-miR-548au-5p, hsa-miR-548av-5p, hsa-miR-548aw, hsa-miR-548ay-5p, hsa-miR-548b-5p,
hsa-miR-548bb-5p, hsa-miR-548c-3p, hsa-miR-548c-5p, hsa-miR-548d-5p, hsa-miR-548f-5p, hsa-miR-548g-5p, hsa-miR-548h-5p, hsa-miR-548i, hsa-miR-548j-5p, hsa-miR-548k, hsa-miR-548l, hsa-miR-548o-5p, hsa-miR-548w, hsa-miR-548x-5p, hsa-miR-548y, hsa-miR-550a-3-5p, hsa-miR-550a-5p, hsa-miR-550b-2-5p, hsa-miR-5571-5p, hsa-miR-559, hsa-miR-562, hsa-miR-5695, hsa-miR-5700, hsa-miR-574-5p, hsa-miR-584-3p,
hsa-miR-584-5p, hsa-miR-603, hsa-miR-6132, hsa-miR-625-3p, hsa-miR-6504-3p, hsa-miR-6507-5p, hsa-miR-6511b-5p, hsa-miR-656-5p, hsa-miR-661, hsa-miR-6718-5p, hsa-miR-6722-3p, hsa-miR-6754-5p, hsa-miR-6756-3p, hsa-miR-6768-3p, hsa-miR-6780b-3p, hsa-miR-6782-3p, hsa-miR-6799-5p, hsa-miR-6811-5p, hsa-miR-6832-3p, hsa-miR-6833-3p, hsa-miR-6836-5p, hsa-miR-6845-3p, hsa-miR-6867-5p, hsa-miR-6873-3p, hsa-miR-6885-3p,
hsa-miR-7150, hsa-miR-7151-3p, hsa-miR-744-3p, hsa-miR-8054, hsa-miR-8063, hsa-miR-8065, hsa-miR-8485, hsa-miR-877-3p, hsa-miR-887-3p, hsa-miR-888-5p, hsa-miR-92a-3p, hsa-miR-92b-3p, hsa-miR-93-3p, hsa-miR-96-5p, hsa-miR-98-5p
